regulation of heart looping
Gallus gallus, Gene Ontology annotations

Any process that modulates the frequency, rate or extent of heart looping.

Identifier: GO:1901207
Synonyms: regulation of cardiac looping
Parent terms: is a regulation of morphogenesis of an epithelium
Regulates: regulates heart looping
Child terms with annotated genes: negative regulation of heart looping (1)
Aspect: biological process
Evidence codes: IBA biological aspect of ancestor; IMP mutant phenotype

Genes annotated directly (2):
- RNF207 (ring finger protein 207): involved in, IBA
- CER1 (cerberus 1, DAN family BMP antagonist): involved in, IMP PMID:10499580

Further genes annotated to more specific terms (1):
TBX2
